Organism: Danio rerio
Source: Gene Ontology annotations
Aspect: biological process
Evidence codes: IMP mutant phenotype

Genes annotated directly (1):
- gtpbp3 (GTP binding protein 3, mitochondrial): acts upstream of or within, IMP PMID:30916346

GO term: mitochondrial tryptophanyl-tRNA aminoacylation
The process of coupling tryptophan to tryptophanyl-tRNA in a mitochondrion, catalyzed by tryptophanyl-tRNA synthetase. In tRNA aminoacylation, the amino acid is first activated by linkage to AMP and then transferred to either the 2'- or the 3'-hydroxyl group of the 3'-adenosine residue of the tRNA.
Identifier: GO:0070183
Parent terms: is a tryptophanyl-tRNA aminoacylation; is a tRNA aminoacylation for mitochondrial protein translation
